Organism: Homo sapiens
Source: Enrichr library Rummagene signatures
Set type: gene sets mined from supplementary tables of open-access papers
Resource: https://rummagene.com/

Labelled up (12):
PRSS12, OPTC, AREG, KCP, CLEC4F, PCOLCE2, EMILIN3, FGF8, CTSW, GDF15, FGA, MMP12

Set: PMC9301135-DataSheet1.xlsx-up Matrisome Genes TF pert-Unnamed 2
Study: PMC9301135
